thiabendazole
Homo sapiens, DrugCentral

Targets (4):
- METAP2 (methionyl aminopeptidase 2): pIC50 4.35; enzyme
- FKBP1A (FKBP prolyl isomerase 1A): pKd 4.22; enzyme
- METAP1 (methionyl aminopeptidase 1): pEC50 5.47; enzyme
- CYP1A2 (cytochrome P450 family 1 subfamily A member 2): pIC50 6.097; enzyme
